# GACUGAG

Organism: Homo sapiens
Source: miEAA, miRBase Seed family mature

microRNAs (1):
hsa-miR-6857-3p
